Organism: Homo sapiens
Source: miEAA, NPInter mature

microRNAs (34):
hsa-miR-106b-3p, hsa-miR-452-3p, hsa-miR-3117-3p, hsa-miR-3169, hsa-miR-526b-3p, hsa-miR-510-5p, hsa-miR-93-3p, hsa-miR-34a-3p, hsa-miR-182-3p, hsa-miR-548t-5p, hsa-miR-888-3p, hsa-miR-519d-3p, hsa-miR-486-3p, hsa-miR-149-3p, hsa-miR-519c-3p, hsa-miR-190b-5p, hsa-miR-103a-2-5p, hsa-miR-548n, hsa-miR-488-3p, hsa-miR-106a-3p, hsa-miR-20a-3p, hsa-miR-34c-3p, hsa-miR-1248, hsa-miR-449b-3p, hsa-miR-519b-3p,
hsa-miR-519a-3p, hsa-miR-1237-3p, hsa-miR-92b-3p, hsa-miR-449a, hsa-miR-1258, hsa-miR-20b-3p, hsa-miR-651-5p, hsa-miR-190a-5p, hsa-miR-17-3p

microRNA set: ZHX2
